Organism: Homo sapiens
Source: miEAA, NPInter mature

microRNAs (2):
- hsa-miR-4676-3p
- hsa-miR-892c-3p

microRNA set: NONHSAG017426
